autophagosome assembly (GO:0000045)
Drosophila melanogaster, FlyEnrichr library GO Biological Process 2018

Set type: genes annotated to a Gene Ontology biological process

Genes (30):
- p47 (p47)
- Rab23 (Rab23)
- Atg6 (Autophagy-related 6)
- Atg1 (Autophagy-related 1)
- Atg8b (Autophagy-related 8b)
- Atg101 (Autophagy-related 101)
- EMC6 (ER membrane protein complex subunit 6)
- Rab1 (Rab1)
- Atg5 (Autophagy-related 5)
- Atg13 (Autophagy-related 13)
- Atg9 (Autophagy-related 9)
- Aduk (Another Drosophila Unc-51-like kinase)
- Atg16 (Autophagy-related 16)
- Atg4a (Autophagy-related 4a)
- Atg18b (Autophagy-related 18b)
- Atg17 (Autophagy-related 17)
- Atg8a (Autophagy-related 8a)
- Atg12 (Autophagy-related 12)
- SH3PX1 (SH3 and PX domain containing 1)
- EndoA (Endophilin A)
- Atg3 (Autophagy-related 3)
- Atg2 (Autophagy-related 2)
- Atg18a (Autophagy-related 18a)
- CG11975 (uncharacterized protein)
- CG42383 (uncharacterized protein)
- TP53INP (Tumor protein p53 inducible nuclear protein)
- Pi3K59F (Phosphatidylinositol 3-kinase 59F)
- Atg7 (Autophagy-related 7)
- Atg14 (Autophagy-related 14)
- l(3)76BDm (lethal (3) 76BDm)
